Disease: hyper IgE recurrent infection syndrome 4
Species: Rattus norvegicus
Database: Rat Genome Database disease ontology annotations
Description: A hyper IgE syndrome that has material basis in homozygous mutation in the IL6ST gene on chromosome 5q11.
Identifier: DOID:0080596
Synonyms: HIES4
Parent terms: is a autosomal recessive disease; is a hyper IgE syndrome
Evidence codes: ISO sequence orthology

Genes annotated directly (1):
- Il6st (interleukin 6 cytokine family signal transducer): ISO from OMIM; ISO from ClinVar PMID:17576681
